Organism: Caenorhabditis elegans
Source: Alliance of Genome Resources disease annotations
Evidence codes: IEA electronic annotation

Associated genes (4):
- daf-12 (Nuclear hormone receptor HR3;Nuclear hormone receptor family member daf-12): implicated via orthology, IEA based on VDR (Hsa)
- gst-10 (Glutathione S-transferase P 10;glutathione transferase): implicated via orthology, IEA based on GSTM1 (Hsa)
- gst-23 (Glutathione S-transferase): implicated via orthology, IEA based on GSTM1 (Hsa)
- nhr-48 (Nuclear hormone receptor family member nhr-48;Nuclear receptor domain-containing protein): implicated via orthology, IEA based on VDR (Hsa)

Disease: erythema nodosum
A panniculitis that is characterized by sudden onset of painful, erythematous, subcutaneous nodules mainly localized to the pretibial areas. Lesions are usually bilateral and symmetrical, ranging from 1 to 5 cm in diameter.
Identifier: DOID:0080750
Parent terms: is a panniculitis; is a Drug Eruptions; is a Erythema
